Gene list: PMC3435504-msb201237-s2.xls-Supp Table 4b-STAT1 STAT1
Species: Homo sapiens
Database: Enrichr library Rummagene transcription factors
Study: PMC3435504
Set type: gene sets mined from supplementary tables of open-access papers
Resource: https://rummagene.com/

Genes (323):
AGO2, COL4A1, EIF3B, USP32, EIF5A2, TMEM43, SCAMP2, IFRD1, APOL6, TBCCD1, SERTAD3, CBFB, CPEB3, MAVS, PSRC1, IFI35, RELA, PLSCR4, HSPB1, HAUS6, CCDC47, HRH1, DENND1B, RECQL, CDC73,
GFUS, ARID5A, ADAT1, ANKHD1-EIF4EBP3, NAGLU, SMC4, PPCDC, PRPF4, LIMA1, GADD45B, ITPA, ZCCHC8, TMEM267, TIMP2, TBL1XR1, SOCS2, UEVLD, SCRIB, EFNA1, CHST11, POLR2F, GOLT1B, LGALS1, BST2, ARF4,
ASF1B, THBS3, RBM3, TAF11, DDOST, CD9, ADGRA3, CHPF, PLXNB2, IRF2, JUN, RNF38, EML3, ETV6, PIKFYVE, CBX3, ADAMTS1, UBR5, IRF1, RPL18A, C3AR1, BHLHE40, TNC, ACAD8, DLG5,
ZNF410, RPS21, KIF20A, SAP30, GMPPA, ATXN7, IFT20, MRPL42, CEP55, EDEM3, PRMT1, TM4SF1, FANCI, MYD88, TCF12, IRF9, APBB2, MRPS14, MYO1C, MTDH, SLC38A10, MX2, LANCL2, HNRNPA2B1, SH3GLB1,
DCLRE1C, MYB, RIT1, NUP107, ORC2, NMI, IFI30, H2AC8, CD63, SKIC8, CHUK, SERPINH1, ATP8B1, TARS1, BPNT2, LRP10, GLA, DUSP4, COL4A2, SATB2, YJU2B, DEK, CHST12, DTL, NRP1,
MAP3K6, CRY1, PDCD6IP, PTPN2, SEC61G, ZMYM1, UBE2L6, FKBP14, PHLDA3, THBS1, ZC3HAV1, RAB27A, TMEM50B, HOXA1, ESRRA, GAR1, E2F8, EIF3I, KLF9, MEMO1, FUS, C1RL, CEBPZ, GNAI3, WDR73,
HAS2, DNPH1, MAK16, LPP, SLC9D1, FZD5, TSPAN31, SEC14L1, POLD2, GSTK1, FBXO5, MIS12, PGF, BRCA1, IPO4, TNPO3, BCL6, MAP3K14, PAIP1, PUS3, CLPB, COPZ1, THADA, KAT2B, JADE2,
TGFB3, VGLL4, HIKESHI, NPAS2, INTS9, NUP88, ACAA1, CDC20, IFNGR2, LGALS3, LSG1, DPP3, RUFY1, STK3, PNO1, DDIT4, FXYD5, PROS1, PHB1, SMC6, TNIP2, CRK, FNDC3B, PIBF1, DDIT3,
LAP3, COA4, MED12, ACADVL, DERL2, SMURF2, HSPE1, ZFP36, DYRK2, ATP13A1, H2AZ1, SCP2, IGFLR1, MT1X, BATF3, SLC5A3, SLC67A1, PIM1, RHOA, UBFD1, RPN2, ANKHD1, TMEM248, CDCA3, NCSTN,
YBX3, SP110, NIPSNAP2, LGALS3BP, KYAT3, TENM4, TXLNA, RHBDF1, ETV5, TRIM14, MX1, LMNB1, NAV2, DIMT1, TOR3A, MAP2K3, MSX1, MCUB, DIS3, ARL4C, MTG1, STAT3, CISH, FAM120A, ITGA3,
S100PBP, DDX56, SOX9, CYBC1, SYNCRIP, F3, PHACTR4, RACGAP1, VEZF1, TRMU, DDX23, EIF4E2, IFIT3, IFNAR2, ABCC4, PAXBP1, SLC35D2, TDG, DHRS3, TGIF1, PRIM1, AATF, CASP7, NABP2, USP6,
LAMA5, DDB2, KIF2C, MAFF, ABCD3, FDXR, NFIB, AUP1, SECTM1, RAP1A, TMEM208, MT2A, EGR2, EDEM2, FPR1, DFFB, EFCAB14, OSBPL3, IL10RB, VASH2, HNRNPF, VAMP4, S100A3, ARID4B, TCF4,
F2RL1, IRF7, SERPING1, MVP, PLCG1, H2AC4, C1S, PKN1, LSM14A, PIMREG, EIF2AK3, PAPSS2, SGPL1, DNAJB1, CUEDC1, PRKD2, COPB2, MTX1, HAT1, H6PD, CPT2, RBM42, PRC1
